Organism: Homo sapiens
Source: Human Protein Atlas

Genes (78):
AGL, AMY1A, AMY1B, AMY1C, AMY2A, AMY2B, CEMIP, CEMIP2, CHIA, CHIT1, CTBS, DNPH1, ENGASE, FUCA1, FUCA2, GAA, GALC, GANAB, GANC, GBA1, GBA2, GLA, GLB1, GLB1L, GLB1L2,
GLB1L3, GUSB, HEXA, HEXB, HEXD, HYAL1, HYAL2, HYAL3, HYAL4, IDUA, KL, LCT, LYG1, LYG2, LYZ, LYZL1, LYZL2, LYZL6, MAN1A1, MAN1A2, MAN1B1, MAN1C1, MAN2A1, MAN2A2, MAN2B1,
MAN2B2, MAN2C1, MANBA, MGAM, MGAM2, MOGS, MUTYH, MYORG, NAGA, NAGLU, NEIL1, NEIL2, NEIL3, NEU1, NEU2, NEU3, NEU4, NTHL1, OGA, OGG1, PGGHG, SI, SMPD1, SMPDL3B, SPACA5,
SPACA5B, SPAM1, TREH

Gene class: Glycosidase
